Organism: Homo sapiens
Source: ChEA3, GTEx co-expression library
Content: the 300 genes whose expression follows the factor's most closely across GTEx samples

Co-expressed genes (300):
NRG3-AS1, TBX19, LMX1A, OR10G3, CRHR1, ZNF571, POMC, HFM1, RASD1, DMBX1, INSM1, STK33, MIR1179, C17orf107, TSHB, PACRG, RAB3B, REC8, CHST8, LHX3, LINC01939, CCDC181, NNAT, CCDC74B, PHF21B,
LINC01776, PCSK1N, GNB3, YIPF2, AVPR1B, SLC4A8, LRRC56, TMEM61, TSNAXIP1, CFAP95, SLC39A3, CITED1, B9D1, ZNF10, CDKN2A, RFX1, LINC01977, CFC1, MDH1B, RANBP2, OSCP1, COL22A1, EP400P1, SUPT5H, MARCHF11,
CCDC74A, AP3D1, ZFR2, NPHP4, CCDC188, DNAI1, FAM53A, FBRS, MFSD6L, DNAH14, IGSF1, FAM227A, LINC00558, CENPS, ZNF331, CBARP, LINC01586, MSI1, PPP6R2, FAM163A, DZIP3, LIN28B, NDUFAF3, SWI5, DPCD,
CFAP99, CCDC24, TTC12, ABHD16A, ZBTB49, SPAG6, ODAD4, ODAD2, DNAI7, ZFHX2, ATG13, DHX30, CCDC157, C1orf56, ZSCAN1, TTC21A, C21orf58, SPATA33, TLE4, IQCH, LINC00664, PWRN1, ELOF1, IFT172, NAALAD2,
PHKG2, SYMPK, GPR135, ELP5, DRC10, PCSK4, CCNA1, NELFE, IFT88, TESMIN, TSPYL2, IZUMO4, BRD8, CFAP184, IFT122, FBXO15, CREM, DDX25, TSGA10, LRWD1, DNALI1, SYCE3, C8orf74, MORN2, DYRK4,
MARCHF10, SAMD15, FAM230I, DUSP15, GLB1L, CFAP91, ARMC12, EMC10, TTC23L, RIBC1, SAXO5, ASIC4, GGN, WDR97, RNF113B, MROH8, C16orf95, ZSWIM2, RPL10L, COX8C, C14orf39, SPATA7, MILIP, ODF2, PILRB,
RUVBL2, VWA5B1, RIBC2, ALKBH7, DNAAF8, CCDC42, TBL2, STPG3, LRRC73, BAIAP3, CATSPERZ, RBAKDN, RBMXL2, RSPH9, LKAAEAR1, CMTM2, YBX2, MROH7, CFAP251, PFN4, IL13, TMEM225B, BRWD1-AS2, LRRC27, CETN1,
ZMYND10, GGA1, KCNH6, NLRP1, RSPH6A, PRL, KLHDC9, POU1F1, PRPS1L1, CCDC87, CIBAR1-DT, MCHR2-AS1, DYDC1, LINC02901, GRK4, AURKC, DEUP1, C1orf94, PABPC3, ATXN2L, PPM1G, FNDC11, ZNF165, SPINK2, C9orf43,
SAP130, PRKACG, TTLL10, ZC2HC1C, TDRD5, DOT1L, GPX4, SMKR1, HDGFL1, ZMYND12, SURF2, ACRBP, PRRC2A, PPP3R2, LEF1-AS1, C16orf90, CFAP53, TUBA3C, ACR, CFAP210, LIAT1, LINC01191, MBD1, ZPBP, SPA17,
SPATA17, TMPRSS12, PDXK, ROPN1L, DNAL4, GPR137, FAM186B, FAM170A, SPATA16, CHCT1, MYADML, TSACC, FTMT, MRGBP, KIF9, DRC7, CIMIP2A, ABHD1, LINC00567, GTSF1, PIH1D2, TEX38, BSN-DT, SLC9B1, EFCAB6,
SPATA46, CFAP36, ROPN1, ADAD2, C1orf167, BOLL, IQCN, PPP1R2B, KDM1A, FANK1, SRRM2-AS1, PHF1, H1-7, DSCR9, CCDC154, CT62, PDHA2, LEKR1, SEPTIN12, PCAT6, LINC02583, NUPR2, DYNLRB2, NUP210L, ADAM30,
ROPN1B, DRC5, SMG7-AS1, BIRC8, C11orf65, DSCR8, KDM4D, ACTL7B, FAM229B, TEKTL1, TEX51, UBE2L5, RNF32, SCG5, ADAM18, LDHC, DMRTB1, PPP1R36, CIMAP1C, CCDC182, TTLL13, SLC25A2, CALR3, CATSPERG, PCYT2

Transcription factor: NKX11
